Factor: SP110 (SP110 nuclear body protein)
Species: Homo sapiens
Database: ChIP-Atlas target genes
Method: ChIP-seq peaks within 1 kb of the transcription start site, averaged over public experiments; at most 1,000 genes are listed

Genes ranked by mean peak score (1000):
NPAS4, XKR7, IQSEC3, HTR5A, MTRNR2L2, INSM2, RAB37, L1CAM, GLRA1, CELSR3, CPLX2, RANBP3, MTRNR2L8, CHGB, BARHL1, EPHA10, GCFC2, DTD2, HPCA, ABCC6, PMS2, AIMP2, STX16, MAPK8IP2, LRRC59,
SNAP25, HEMK2, LEMD3, KDM3A, PLEKHM3, HECTD1, LHFPL5, CCDC92B, TMEM242, MRPL44, CCDC88A, NUF2, DNAJC6, DHRS4L2, UNC80, RMND5A, NPPB, KANSL3, NHLRC1, PCNA, PTPRS, TIGD1, EIF4E2, SLC7A6OS, PRMT7,
OGDHL, FAM227B, DTWD1, POLE4, MTF2, HEATR5A, CDIP1, CASC3, MRPL3, SST, RBM28, SLC25A21, ZNF337, VWC2L, SAYSD1, DCP1A, STX18, ANKRD36C, NBPF1, RAD50, MED23, LDAH, WASHC2C, SAR1B, CPQ,
RAD54L2, ZNF292, DPY19L4, LTV1, ANKRD36, DDX1, TBC1D13, TRIM44, NDUFAF5, FAM177A1, ESF1, MAN1A1, OPA1, WDR36, RFC1, IKZF3, SRSF2, SEC23A, MFSD11, H4C12, FRA10AC1, FITM2, AARS2, SLC39A3, OLA1,
MIA2, USP53, CMTR2, ANKAR, DNAH14, NTSR2, COPS8, AAR2, EIF3CL, EIF3C, BRMS1L, RABGGTA, TRMT6, THOC3, MCM8, ARL14EP, RGPD8, RGPD6, RGPD5, ZFYVE27, CLK1, ZCCHC7, MFF, SLC35A3, USP14,
CDK5RAP1, CCNL1, CKLF-CMTM1, CKLF, INTS12, GSTCD, FN1, ANKRD36B, RBM45, TCFL5, METTL9, VTA1, ROMO1, NMBR, NFS1, ACYP2, SNF8, NT5DC1, LOC112694756, PTP4A2, ZSWIM7, IFT70A, TTC19, KATNA1, TRDMT1,
PYURF, PIGY, HERC3, H4C11, UBE2Q1, SNRPB2, AATF, SLC35F5, NET1, USPL1, PNPT1, HMGB1, ZC3H6, TRMT61B, SCFD1, TPH2, POLR2J3, NOB1, H4C15, H4C14, WDR35, TACO1, GTF2H2C_2, GTF2H2C, MRPL21,
IGHMBP2, EPM2A, LMCD1, CDC27, LCA5, RPL31, RPL37A, PEX3, NOP9, TSLIG3B, EBAG9, DHRS1, ADAT2, SRSF1, SCGN, PMS1, ORMDL1, DHDDS, CEP295, PSMD7, NOL7, MPHOSPH10, MCEE, HDAC2, MTX2,
IPO4, ARL6IP1, KIAA1586, GMCL1, COG7, SERINC3, SCAND1, PIK3R3, PALB2, DCTN5, TMEM106B, LCLAT1, TINF2, CEP126, MED31, H2BC8, H2AC8, C17orf100, C14orf119, ACIN1, TMEM230, HDAC4, SRSF6, MRPL39, IQUB,
DCAF10, MBIP, MARCHF7, GPN1, DHRS4, CCDC121, PHF3, WDR43, SPOP, SNRPB, NDUFAF1, EXOC2, TRIM26, ZNF391, TM9SF1, RPS7, NRL, E2F6, ZNF248, G2E3, BBS5, PSMD12, ANKEF1, STEAP1, NUBP1,
MSL2, IDH3B, RBM12, MRPL52, DCAF11, CPNE1, CCDC34, GOLGA4, COMMD1, CCT4, ZNF843, ZCCHC9, TEFM, SMIM26, MRPL40, HIRA, WTAP, SOD2, ODC1, CALM2, AKAP10, UNC50, MRPL19, COA5, MARCHF4,
LUC7L, ZC3H15, RBBP9, DCP1B, C6orf136, RRN3, RPL5, RANBP2, PHOSPHO2, EMC9, EIF2S2, CFAP69, CFAP210, NOC3L, TMEM181, PPIL1, POLR1B, TMEM169, RBBP5, PGRMC2, PECR, NABP1, H3C3, BCAT1, TUBGCP3,
PCNX4, MFAP3, LRP2BP, ITFG2, FAM114A2, EVI5, ANKRD37, ZNF23, COCH, KCNK12, DHRS4L1, VRK2, FAABTP, SCG3, PIGF, MORN2, DHX57, CTNNB1, CRIPT, AGBL3, THNSL1, TCAIM, GTF3C3, PDCD6IP, CRBN,
APMAP, TRAPPC6B, RPS15A, RERG, PSMD3, ATP5F1E, MRPS5, CPPED1, THUMPD2, SIKE1, FUCA2, ZNF165, IFT56, TRA2B, SUMF1, PELI1, GINS1, RUVBL1, LATS1, EEFSEC, PKP4, LYSMD3, BCL2L2-PABPN1, BCL2L2, NME1-NME2,
NME1, SPAG16, SFPQ, RSPH3, RMP64, POLR3E, SULT6B1, SDHAF3, NUS1, MARS2, CEBPZOS, MOB4, ATIC, ZSCAN25, ANK1, TMBIM4, POLR3G, NPM1, MBLAC2, LAMTOR5, ITPRID2, ZNF212, HUS1, DDX18, ALMS1,
PRKDC, MNAT1, MCM4, EPS8, EIF2D, CCDC138, OSGEPL1, FAM133B, RNF141, ETNK1, MRPL27, FGFBP3, EME1, CRLS1, AGPS, STMN3, PRR3, GNL1, TOMM34, SRRM3, PCTP, NPRL2, CYB561D2, CSE1L, CILK1,
CHD8, COMMD2, VWA8, PRKRA, PJVK, LDHA, HES3, GOPC, ASCC3, RSRC1, HSPE1-MOB4, HSPE1, HSPD1, ACAD9, USP40, POMP, PKIG, EDC4, ATAD2B, TOMM5, TAF3, CZIB, COPS7B, CIMIP6, BLOC1S6,
ABT1, SRP54, CYB5R4, CNTRL, C5, VPS16, SYP, PPP1CB, PCED1A, OXA1L, NCOA5, CRYM, RAB5IF, KIZ, ARID5B, TMX4, SRSF10, PSMF1, NEURL2, DSTYK, CTSA, RIOK1, MDP1, HELB, CDK5RAP3,
CAGE1, ZNF180, UGGT1, GDF5, GDAP1L1, DIS3L2, CEP250, VAMP4, RBM18, MRRF, KAAG1, FANCL, DCDC2, VGF, SIRT5, NUP153, CCDC83, UBE2D3, TTPAL, TIMM23, RPS3A, RMDN2, MEMO1, ERCC6L2, CISD2,
GORASP2, SLC44A1, DHX40, NGDN, MMP24, AURKAIP1, TSEN15, THUMPD3, PRMT5, BMS1, THUMPD1, SPEF2, SF3B6, SF3B5, GCA, FBXO33, FAM228B, ALS2, STK4, FASTKD4, STMP1, MRPS35, AHI1, TDP2, SPATC1L,
PRKAR1A, PHF20, CHRM4, ACOT13, TXNDC9, TMEM186, SDR39U1, PMM2, FRG1, EIF5B, C10orf88, STEAP2, RAE1, PNP, DNAJA2, WFDC3, TRNT1, SNX5, MGME1, DNTTIP1, DDX19B, USP15, TRAF6, RPAP3, RAG1,
PSMD14, HBQ1, CROT, CHEK1, RTF2, OSBPL9, MAVS, ITGAV, GOLGA1, IFT70B, MTMR2, ZNF624, MRPL17, LARS2, RPL37, RIF1, DHODH, COX18, PDK1, BNIP3L, SCAND3, SCAPER, MLH1, EPM2AIP1, DNAJC10,
ZNF184, HINT3, ANGEL2, TMA16, SERINC1, RBM34, PKIB, HDDC2, DCAF7, CCDC91, YTHDF3, SLC3A2, MEIS1, TRIP4, PITRM1, MMADHC, MMAA, FER, C17orf75, ZSCAN26, PRORP, PPP2R3C, PDP2, ORC4, NFYC,
MBD5, HNMT, NEK9, SLC71A1, HS3ST2, ERLEC1, ASB3, ADH5, YTHDC1, XRN2, TMEM182, NBN, SLC67A2, HPS5, GTF2H1, GATAD2A, CETN3, ANKRD46, ALG1, USP37, SMPDL3A, GOT2, FCHO2, CNOT9, CLTC,
MRNIP, MCCC1, ZKSCAN3, UNK, TRMT11, NPAT, ATP5MC3, ATM, AHCYL1, ZSCAN30, NCAPG, MXD1, AGA, YAE1, DYNC2I1, CUTC, COX15, BIRC5, TM9SF4, TBC1D32, SUPT7L, SNRPE, SLC4A1AP, KAT6A, COG6,
MIPOL1, GMNN, CTR9, TMX3, SPAG4, IFNAR1, CCDC102B, ADSS2, ZNF883, UFL1, UCKL1, NUP54, MTR, KNOP1, FAM174A, HAPSTR1, PDE1C, HEATR3, DYNC1I2, ATP5MC2, NUDT4, LACC1, FTCDNL1, CNTLN, CCDC122,
RNF144B, RNF14, RBM14-RBM4, RBM14, PMVK, LSM6, TM2D3, STRAP, ARHGAP5, ABCB6, UCHL5, RO60, HERC6, SNRNP48, RNF19A, PTP4A1, GDAP1, ZKSCAN8, TAPT1, PYROXD2, MAPK14, MANBA, CAPRIN1, USP47, STK36,
RNF25, MKLN1, HSD17B4, CD302, CCNA2, ATP6V1G1, ZNF621, ZFP1, YEATS4, SYNJ1, PDXDC1, NUFIP2, NOP14, NUCLEOLIN, H4C5, GRK4, PRELID2, POLR2C, MGAT1, KAT5, H3C10, H1-4, ETAA1, ERBIN, EIF2B3,
TBCK, RPF2, PTPRN, PET117, KAT14, CFL2, AIMP1, ZNF451, SPATA6L, RSL1D1, RBM22, PLPP6, FZD6, CBX1, WBP2, TBK1, MOB1B, CRH, CISD1, C16orf46, ZDHHC17, TNFRSF21, THAP10, SLC25A10, RAB10,
PRMT2, PDE7A, MIS18BP1, LRRC49, KLHL9, HADH, CRB1, ALG9, AGL, SUPT3H, RFC5, PPP3R1, ELK4, DOP1A, DMXL2, C5orf15, WAC, TTC23L, TARS3, RBMXL1, MAPKAPK3, KYAT3, ENOSF1, CISH, ZNG1E,
UTP11, RPS20, PIGBOS1, PIGB, ORC2, MDM4, KTI12, FERMT1, ZNF638, WDR75, STK26, PPP1R3C, OSBPL8, NUP160, KDM8, EEA1, DTNBP1, AIG1, VPS13B, THAP6, PHLDA1, MRPS18C, LRCH3, HELQ, EFHD1,
TTLL4, TMED7-TICAM2, TMED7, STARD6, SMIM10L1, SMC3, PRH1-TAS2R14, EFCAB13, EEF2K, COPS6, C18orf54, RRP15, RDH14, POLR3B, PHF10, PCYOX1, LARP1, ICE2, H2BC4, H2AC6, ESD, EIF4A3, CCDC43, BNIP2, ACVR1C,
TRIM27, MYH7B, GSS, COPS3, USP42, TMEM50B, TFAM, SREK1IP1, NDUFC2-KCTD14, NDUFC2, KLHL36, FAM47E-STBD1, FAM47E, CWC27, C2orf69, BUD13, TBC1D19, SLC16A1, RNF146, NR3C1, NEK1, MRPL42, MKS1, FEZ2, TSGA10,
TIPARP, MRS2, H3C4, FAM185A, CRY2, C2orf15, ADO, RBL2, PRKN, PACRG, PA2G4, MTMR6, XPO5, UTP20, UBOX5, TANK, RPS15, POLH, METTL3, H4C3, FIGN, FASTKD5, FAM110A, ENPP1, ELOVL2,
ADGRG6, STXBP6, STK16, PDHB, ORC5, MIS12, GZF1, GLB1L, EAPP, DR1, DNAH7, DERL2, ARL17B, ARL17A, APPBP2, ZNF830, ZNF343, TUBE1, TSPYL1, SPOPL, SMARCA5, SAXO1, RRAGA, RPS23, MC1R,
FAM229B, DSE, CRPPA, CRNKL1, CLSPN, CFAP61, CDCA7, CCT6B, ATXN2L, ATP6AP1L, AQR, WDR89, TMEM248, RHBDD1, PSMC5, POLR1D, POGK, PNN, PERP, PBLD, HNRNPH3, FTSJ3, EXO1, CDIN1, BLOC1S5,
ZBTB45, WDR48, SCN11A, RET, RBM7, NDUFAF2, GEMIN2, ERCC8, CUL9, C11orf71, AMMECR1L, DYNLT2, NR1D2, NKIRAS1, FBXO30, ERMARD, CEP131, CCNT2, ZNF721, USP33, TYW3, TRAPPC12, SIRT4, SFT2D3, PTPN4,
PIGK, PIGG, NOTCH2NLB, NEIL3, MTHFS, MTHFD2L, MED4, LMAN1, GLS, DNAJC19, DMAC1, CYP2J2, CSNK2A1, CRYZ, CENPC, CALU, BRIP1, AASDH, UBE2E3, TRIM33, SUGP2, RBM24, PSMB5, POLR3D, MAT2A,
CSTF1, COPS7A, CIAO3, CCDC126, BAZ2B, AURKA, ARMC6, AP1AR, SUMF2, SRSF7, SHQ1, RUSF1, PYGB, PARL, NELFA, MARCHF5, HNRNPC, GTF2B, GOSR1, CWF19L1, CPEB3, AP2B1, ANP32E, ZNF334, ZMYND12,
TTC8, ROCK1, PPCS, PGAP1, PAFAH2, LRP6, IMMP2L, DYNLRB2, CCDC30, ACSL3, SF3A3, SARAF, RRM2B, RAP1GDS1, MBTPS2, CALCOCO2, ALG10, AGBL2, ZNF780A, WASHC2A, TRPC1, STRIP2, RWDD1, RINT1, PUM2
